Organism: Mus musculus
Source: CellMarker 2.0
Tissue: Skeletal muscle
Condition: normal

Marker genes (1):
- Ptprc (protein tyrosine phosphatase receptor type C): experiment (PMID 33311464)

Cell type: Immune cell, Skeletal muscle
Cell Ontology: CL:0000738
Papers: Single-nucleus RNA-seq identifies transcriptional heterogeneity in multinucleated skeletal myofibers. Nature communications 2020 (PMID 33311464)
